Compounds and their targets, Probes & Drugs
Organism: Homo sapiens

PD081325: HPGD (biochemical pActivity 7.32); ALDH1A1 (biochemical pActivity 5.82)
PD083066: HPGD (biochemical pActivity 7.47); ALDH1A1 (biochemical pActivity 5.32)
ML388: HPGD (biochemical pActivity 7.47); ALDH1A1 (biochemical pActivity 5.62)
PD081787: HPGD (biochemical pActivity 7.66); ALDH1A1 (biochemical pActivity 6.22)
ML387: HPGD (biochemical pActivity 7.96); HTR7 (biochemical pActivity 8.19); ALDH1A1 (biochemical pActivity 5.87)
PD084402: HPGD (biochemical pActivity 8.25); ALDH1A1 (biochemical pActivity 5.72); HTR7 (biochemical pActivity 8.57)
SW033291: HPGD (biochemical pActivity 8.78)
compound 3 [PMID: 21650226]: HPGD (inhibitor; biochemical pActivity 8.1)
PD244216: HPGDS (biochemical pActivity 4.89)
TRANILAST: HPGDS (biochemical pActivity 4.94)
PD005622: HPGDS (biochemical pActivity 5.85)
PD005624: HPGDS (biochemical pActivity 6.04)
PROTAC(H-PGDS)-1: HPGDS (biochemical pActivity 6.54; cellular pActivity 6.49)
PROTAC(H-PGDS)-5-TFC: HPGDS (biochemical pActivity 6.71; cellular pActivity 9.77); CRBN (cellular pActivity 10.56)
PD172506: HPGDS (biochemical pActivity 6.85)
PROTAC(H-PGDS)-7: HPGDS (biochemical pActivity 6.85; cellular pActivity 10.4); CRBN (cellular pActivity 10.73)
PROTAC(H-PGDS)-5-TAS-205: HPGDS (biochemical pActivity 6.91; cellular pActivity 8.8); CRBN (cellular pActivity 10.62)
Pizuglanstat: HPGDS (biochemical pActivity 7.0)
PROTAC(H-PGDS)-4-TAS-205: HPGDS (biochemical pActivity 7.11; cellular pActivity 8.63); CRBN (cellular pActivity 10.15)
HPGDS inhibitor 1: HPGDS (biochemical pActivity 7.7; cellular pActivity 7.46)
hPGDS-IN-1: HPGDS (biochemical pActivity 7.93)
HPGDS inhibitor 2: HPGDS (biochemical pActivity 8.65; cellular pActivity 8.0)
F092: HPGDS (biochemical pActivity 9.85)
PD215822: HPGDS (cellular pActivity 10.0)
PD215823: HPGDS (cellular pActivity 9.82)
S-Hexylglutathione: HPGDS (inhibitor)
HQL-79: HPGDS (inhibitor; biochemical pActivity 5.4)
TFC 007: HPGDS (inhibitor; biochemical pActivity 7.08)
HF-0220: HPGDS (stimulator)
PD119247: HPN (biochemical pActivity 5.52; cellular pActivity 5.33); PLAU (cellular pActivity 6.54)
NMDA: HPN (biochemical pActivity 6.12); GRIN1 (biochemical pActivity 5.39); GRIA3 (biochemical pActivity 5.41)
iBFAR2: HPN (biochemical pActivity 6.24)
PD194429: HPN (inhibitor; covalent); HGFAC (inhibitor; covalent)
PD183396: HPRT1 (biochemical pActivity 5.0)
CHRYSENE: HPRT1 (biochemical pActivity 5.05)
PD063423: HPRT1 (biochemical pActivity 6.22)
PD183395: HPRT1 (biochemical pActivity 6.52)
PD183397: HPRT1 (biochemical pActivity 7.0)
PD060250: HPRT1 (biochemical pActivity 7.67)
OGT 2115: HPSE (biochemical pActivity 6.4; cellular pActivity 6.4)
